Gene set: GOCC_DYSTROPHIN_ASSOCIATED_GLYCOPROTEIN_COMPLEX
Species: Homo sapiens
Database: MSigDB 2026.2.Hs, GO cellular component
Description: dystrophin-associated glycoprotein complex
Exact source: GO:0016010

Members (21):
- SNTG2 (syntrophin gamma 2)
- SNTG1 (syntrophin gamma 1)
- SNTB2 (syntrophin beta 2)
- SGCE (sarcoglycan epsilon)
- UTRN (utrophin)
- DTNA (dystrobrevin alpha)
- SGCD (sarcoglycan delta)
- PGM5 (phosphoglucomutase 5)
- KRT19 (keratin 19)
- DRP2 (dystrophin related protein 2)
- SGCA (sarcoglycan alpha)
- SNTA1 (syntrophin alpha 1)
- DAG1 (dystroglycan 1)
- DMD (dystrophin)
- SSPN (sarcospan)
- SGCB (sarcoglycan beta)
- SGCG (sarcoglycan gamma)
- CAV3 (caveolin 3)
- SNTB1 (syntrophin beta 1)
- SGCZ (sarcoglycan zeta)
- DTNB (dystrobrevin beta)
